ventricular zone
Danio rerio, FishEnrichr library Phenotype GeneRIF Predicted zscore

Set type: genes predicted for the term from their co-expression with genes already linked to it

Genes (95):
acvr1l ahctf1 ajuba arf1 aspm aurka aurkb bmb brca2 buc ca15b cdc14b cdc25b cdc6 cdh1 cdk2 cdt1 ctcf ctnna1 cyp11a1.1 ddx27 ddx39ab dnmt1 dock1 dtl
dvl2 efnb2b ehd1b elavl1a epcam esco2 ezh2 fbl fgfr1a flii fzd7b gdf3 gspt1l hcfc1a hdac1 hells hmmr irag2 itga5 jmjd6 lfng lnx2b mdm2 mid1ip1l mtrex
myh9a mylipa ncapd2 ncaph nucleolin nus1 nusap1 odad3 ofd1 pak4 panx1a pard6gb plk1 pou5f3 prmt6 pwp2h rab8a rac1a racgap1 rad21a rarab rbpja ror2 rrm2 sae1
sass6 slc25a25a slc2a10 slc43a1a smarca4a smo snai1a snu13b sox11b sox19b ssrp1a st14a tmprss4a tnpo2a top2a ttk uhrf1 vangl2 wdr43 yap1
